# nuclear ubiquitin ligase complex (GO:0000152)

Organism: Homo sapiens
Source: miEAA, GO Annotations indirect mature

microRNAs (211):
hsa-miR-4676-5p, hsa-miR-5690, hsa-miR-7975, hsa-miR-6847-3p, hsa-miR-7855-5p, hsa-miR-6808-5p, hsa-miR-7705, hsa-miR-4269, hsa-miR-6877-3p, hsa-miR-500b-3p, hsa-miR-1264, hsa-miR-1277-5p, hsa-miR-212-3p, hsa-miR-193b-3p, hsa-miR-155-5p, hsa-miR-1909-3p, hsa-miR-219a-1-3p, hsa-miR-513c-5p, hsa-miR-3689d, hsa-miR-4760-3p, hsa-miR-372-5p, hsa-miR-23b-3p, hsa-miR-3149, hsa-miR-3926, hsa-miR-769-5p,
hsa-miR-1915-3p, hsa-miR-4635, hsa-miR-4537, hsa-miR-146a-5p, hsa-miR-6771-5p, hsa-miR-4722-3p, hsa-miR-378a-5p, hsa-miR-6813-3p, hsa-miR-4763-3p, hsa-miR-455-3p, hsa-miR-6851-5p, hsa-miR-32-5p, hsa-miR-766-3p, hsa-miR-297, hsa-miR-3184-3p, hsa-miR-573, hsa-miR-3190-5p, hsa-miR-616-5p, hsa-miR-6747-3p, hsa-miR-564, hsa-miR-103a-3p, hsa-miR-4742-5p, hsa-miR-3121-5p, hsa-miR-124-3p, hsa-miR-4454,
hsa-miR-3942-3p, hsa-miR-6799-5p, hsa-miR-367-3p, hsa-miR-6746-5p, hsa-miR-764, hsa-miR-940, hsa-miR-24-3p, hsa-miR-6840-3p, hsa-miR-770-5p, hsa-miR-363-3p, hsa-miR-3925-3p, hsa-miR-6785-5p, hsa-miR-1207-5p, hsa-miR-6767-3p, hsa-miR-571, hsa-miR-483-3p, hsa-miR-6715b-5p, hsa-miR-4726-3p, hsa-miR-7851-3p, hsa-miR-377-5p, hsa-miR-550a-5p, hsa-miR-558, hsa-miR-21-5p, hsa-miR-10b-5p, hsa-miR-6811-3p,
hsa-miR-3689b-3p, hsa-miR-6849-3p, hsa-miR-6502-5p, hsa-miR-122-3p, hsa-miR-6872-3p, hsa-miR-610, hsa-miR-6514-3p, hsa-miR-4735-5p, hsa-miR-125a-3p, hsa-miR-1224-3p, hsa-miR-328-3p, hsa-miR-223-5p, hsa-miR-92a-3p, hsa-miR-526b-5p, hsa-miR-516a-3p, hsa-miR-384, hsa-miR-508-5p, hsa-miR-550a-3-5p, hsa-miR-4465, hsa-miR-1297, hsa-miR-4786-5p, hsa-miR-1273h-5p, hsa-miR-3157-5p, hsa-miR-6883-5p, hsa-miR-6790-3p,
hsa-miR-96-5p, hsa-miR-3689a-3p, hsa-miR-371b-5p, hsa-miR-6499-3p, hsa-miR-6819-3p, hsa-miR-3689c, hsa-miR-4710, hsa-miR-6821-3p, hsa-miR-3160-3p, hsa-miR-181a-5p, hsa-miR-2115-5p, hsa-miR-107, hsa-miR-498-5p, hsa-miR-6864-3p, hsa-miR-4743-3p, hsa-miR-7162-5p, hsa-miR-4775, hsa-miR-516b-3p, hsa-miR-6501-3p, hsa-miR-192-5p, hsa-miR-208a-5p, hsa-miR-921, hsa-miR-4728-5p, hsa-miR-190a-3p, hsa-miR-4684-5p,
hsa-miR-4691-3p, hsa-miR-17-5p, hsa-miR-3934-5p, hsa-miR-15a-5p, hsa-miR-92a-1-5p, hsa-miR-490-3p, hsa-miR-30b-3p, hsa-miR-197-3p, hsa-miR-567, hsa-miR-4321, hsa-miR-4325, hsa-miR-575, hsa-miR-6858-3p, hsa-miR-3675-3p, hsa-miR-7854-3p, hsa-miR-484, hsa-miR-6086, hsa-miR-5571-3p, hsa-miR-92b-3p, hsa-miR-1228-3p, hsa-miR-26b-5p, hsa-miR-149-3p, hsa-miR-214-5p, hsa-miR-7703, hsa-miR-574-5p,
hsa-miR-122-5p, hsa-miR-1301-5p, hsa-miR-128-3p, hsa-miR-6779-5p, hsa-miR-3174, hsa-miR-4692, hsa-miR-7977, hsa-miR-4307, hsa-miR-25-3p, hsa-miR-3192-5p, hsa-miR-4514, hsa-miR-208b-5p, hsa-miR-1245a, hsa-miR-142-3p, hsa-miR-1271-3p, hsa-miR-212-5p, hsa-miR-3672, hsa-miR-7106-5p, hsa-miR-6802-3p, hsa-miR-670-3p, hsa-miR-6771-3p, hsa-miR-5011-5p, hsa-miR-514b-5p, hsa-miR-6516-5p, hsa-miR-373-5p,
hsa-miR-1976, hsa-miR-493-3p, hsa-miR-874-5p, hsa-miR-4652-3p, hsa-miR-511-3p, hsa-miR-3616-5p, hsa-miR-186-5p, hsa-miR-590-3p, hsa-miR-6893-5p, hsa-miR-3685, hsa-miR-578, hsa-miR-335-5p, hsa-miR-99b-3p, hsa-miR-34a-5p, hsa-miR-26a-5p, hsa-miR-4294, hsa-miR-371a-5p, hsa-miR-16-5p, hsa-miR-891a-3p, hsa-miR-6722-3p, hsa-miR-548s, hsa-miR-6867-5p, hsa-miR-596, hsa-miR-4712-5p, hsa-miR-221-3p,
hsa-miR-7847-3p, hsa-miR-182-5p, hsa-miR-4279, hsa-miR-6073, hsa-miR-6764-5p, hsa-miR-6727-3p, hsa-miR-4487, hsa-miR-215-5p, hsa-miR-6780a-5p, hsa-miR-20b-5p, hsa-miR-4267
